Organism: Danio rerio
Source: Alliance of Genome Resources disease annotations
Evidence codes: IEA electronic annotation

Associated genes (3):
- pde4d (phosphodiesterase 4D, cAMP-specific): implicated via orthology, IEA based on PDE4D (Hsa)
- prkar1aa (protein kinase, cAMP-dependent, regulatory, type I, alpha (tissue specific extinguisher 1) a): implicated via orthology, IEA based on PRKAR1A (Hsa), Prkar1a (Mmu)
- prkar1ab (protein kinase, cAMP-dependent, regulatory, type I, alpha (tissue specific extinguisher 1) b): implicated via orthology, IEA based on PRKAR1A (Hsa), Prkar1a (Mmu)

Disease: acrodysostosis
A dysostosis that results in shortening of interphalangeal joints located in hand or located in foot along with mental deficiency.
Identifier: DOID:14669
Synonyms: acrodysplasia; Arkless-Graham syndrome; Maroteaux-Malamut syndrome; nasal hypoplasia-peripheral dysostosis-mental retardation syndrome; peripheral dysostosis; peripheral dysostosis-nasal hypoplasia-mental retardation (PNM) syndrome
Parent terms: is a intellectual disability; is a dysostosis; is a osteochondrodysplasia
